Organism: Homo sapiens
Source: Orphanet rare diseases and associated genes

Associated genes (1):
- COL2A1 (collagen type II alpha 1 chain): disease-causing germline mutation(s), PMID:17726487

Disease: Spondyloepiphyseal dysplasia with metatarsal shortening
A rare, genetic, primary bone dysplasia disorder characterized by early-onset, progressive pseudorheumatoid arthritis, platyspondyly, and hypoplasia/dysplasia of the third and fourth metatarsals, in the absence of ophthalmologic, cleft palate, and height anomalies.
Identifier: ORPHA:137678
Parent terms: is a Spondyloepiphyseal dysplasia and spondyloepimetaphyseal dysplasia; is a Type 2 collagen-related bone disorder
